# gastrula cell

Organism: Danio rerio
Source: ZFIN single-gene phenotypes, by affected structure or process
Aspect: zebrafish anatomy

A cell of the embryo in the early stage following the blastula, characterized by morphogenetic cell movements, cell differentiation, and the formation of the three germ layers.

Genes whose perturbation gives this phenotype (4):
- cftr (CF transmembrane conductance regulator): (decreased distribution) cftr<scu102/scu102> (AB) ZDB-PUB-201020-34; (ventral region decreased distribution) cftr<scu102/scu102> (AB) ZDB-PUB-201020-34
- dun: (absent) dun<p15uzat/p15uzat> ZDB-PUB-200422-61
- ncapg (non-SMC condensin I complex, subunit G): (chromosome morphology) kca66Tg; kca6Tg + MO1-ncapg + MO4-tp53 ZDB-PUB-090716-9
- mib1 (MIB E3 ubiquitin protein ligase 1): (early endosome decreased amount) mib1<tfi91/tfi91> ZDB-PUB-220211-8; (early endosome disorganized) mib1<tfi91/tfi91> ZDB-PUB-220211-8

Identifier: ZFA:0009182
Synonyms: gastrula cells
Parent terms: is a early embryonic cell
